Organism: Homo sapiens
Source: ChEA3 tissue library, pancreas
Content: genes co-expressed with the factor in samples of this tissue

Co-expressed genes (300):
NR1D2, FOXJ3, ATXN1L, PRDM4, RNF19B, UBE2J1, EPC2, TADA2B, FHIP2A, UBL3, BPNT2, SH3GLB1, ZFAND5, PCDHB4, SNX9, RRAGC, PCDHB7, SNRK, SRXN1, USP38, TBC1D15, LSM14A, SOWAHA, TMEM167B, WBP11,
MAPKAPK2, SOCS5, BCL2L11, UBE2D3, IDS, DENND6A, ARCN1, PDZD8, HIPK1, HLF, TAB2, PP2D1, ARL8B, RAB39B, RHOQ, ZNF800, MFSD6, MAP3K2, MACO1, SAMTOR, ZNF664, WDR37, MEF2A, GAB2, SNX18,
KLF10, JAK1, RNF6, GPRIN1, TBK1, GNA13, WASL, PLEKHF2, GABARAPL1, CCNY, TEF, FRS2, SEC24D, ZXDB, MID2, NCKAP1, KLF9, CCDC47, FAM168B, CD93, GOLGA5, NUS1, ATMIN, RP3-403A15.5, DPP8,
KCTD18, MTMR3, TGFBRAP1, ZNF317, ZRANB1, RAB11FIP2, THUMPD3, FEM1B, SLC23A2, RAPH1, IL6ST, PPP6C, TSHZ1, BAG5, PPP2CB, IPMK, SCAF8, ARPP19, RAB21, ANKRD18EP, BLTP3B, CSDE1, SIK3, GGA2, AFTPH,
EGLN1, CPEB4, CYLD, MARK1, PEX5, VAMP3, ZNF853, LIMS4, TOX, BRAF, TRAF6, GCLC, UBQLN1, ZC3H12C, ZFP91, SEC63, RYBP, KCMF1, LMO2, RAB5A, CRTC3, PPP1R15B, FOXJ2, FOXO1, UBAP1,
JAZF1, CRY2, ZNF639, TATDN2, PPTC7, ADORA2BP1, FUT5, NFIL3, EPAS1, TBC1D9, PHC2, MAGEE1, C2orf69, TMOD1, KDR, RNF103, DYNLL2, ABHD2, PELI2, FBXW11, KCND3, HNRNPH2, ZFAND3, WAC, LAMP2,
CAMK2N2, LINGO4, API5, RCAN2, BEND7, USP2, RPS6KA3, IL1R1, ECPAS, AFF1, CFAP97, EPB41L4B, TMED7, USP7, CLU, CAPN7, NR3C2, MRFAP1, ELL2, SPIRE1, STAT3, UBE2FP1, EDNRB, SUCO, SYT11,
CEBPG, PRRX1, TBC1D20, NAA30, CSGALNACT2, USP12, LZTFL1, ARHGEF12, PTBP3, BMI1, FBXO25, TNKS2, SCAMP5, FNIP2, ZNF275, GLIS3, HNRNPDL, PRKCE, AVPR1B, IFNGR1, EAF1, CLGN, ZMYND11, GOLPH3, RAB22A,
PJA2, FEM1C, EFL1, RORA, HIPK3, RNF38, RAB11FIP5, PDE4B, HUS1B, SLC15A4, CDK5R2, DCAF10, TUNAR, CCDC149, FUBP3, SAP30L, PCDHB12, FYTTD1, ARHGAP44, CRY1, UTP3, PTPN11, CUL3, ATF6, SMARCE1,
AGFG1, HERPUD2, ZFP28, CPEB2, ARFGAP3, PCDHB16, SRPRA, TGOLN2, LRIG1, SSH1, UBE2Q1, TMX4, MTMR6, GOLM2, CREG1, FAM199X, CRMP1, XKR7, ZCCHC14, LATS1, BRAP, ZBTB21, ATP6V1B2, TWF1, ZBTB6,
SUSD6, PRSS44P, MYO1B, ALKBH5, PIGA, LHFPL4, XPR1, PPM1B, DPT, BICRAL, PNMA1, SCARB2, CSRNP1, SLC25A46, ZFR, RNF11, EOGT, NAP1L2, KIAA0408, BCOR, ZMIZ1, TP53INP2, SZRD1, ILRUN, USP30,
MARCHF8, WDR45B, MPP2, TRAPPC10, DAZAP2, OTUD1, SARAF, CHMP1B, SULT4A1, FGFR1, VPS26B, ZHX1, MAP2, COPS2, RNF180, ATF4, SERINC1, PALM2AKAP2, SETD7, BTBD1, PPM1A, SOS2, LGI3, NAT16, MRGPRE

Transcription factor: KLF11 (KLF transcription factor 11)
